Organism: Mus musculus
Source: RegNetwork

Targets (696):
2010109A12Rik 2610206C17Rik 2610316D01Rik 2810049E08Rik 3110039M20Rik 4921504A21Rik 4930448K20Rik 4930488L21Rik 4930523C07Rik 4930539J05Rik 4930558K02Rik 4930577N17Rik 4932412D23Rik 4933402D24Rik 9330111N05Rik 9330159F19Rik 9530027J09Rik 9530036O11Rik A330023F24Rik A430035B10Rik Abcc10 Abhd4 Abi3bp Adam12 Adamts6
Adcyap1 AI854517 Akt1 Akt2 Akt3 Alad Aldob Ankfn1 Ankrd63 Ap1g2 Ap3s1 Arel1 Arhgap12 Arid4b Arid5a Bahcc1 BC055402 Bcl2l11 Bco2 Bend3 Brd3 Brd4 Bscl2 Btf3l4 Btg1
C8b Ca14 Cacna1d Cacna1e Camkk2 Cask Cbll1 Ccs Cd2 Cdh16 Cdh3 Cdk6 Cdkn1b Cep120 Cep83os Chchd7 Chn1 Chrm2 Cirsr Cnnm3 Cnot6 Cnot6l Col5a2 Colec12 Coro6
Cox18 Crip2 Crp Ctxn3 Cul2 Cux2 Cyp26c1 Dapp1 Dctn5 Ddb1 Dgkb Dgkk Dleu2 Dlg1 Dll1 Dlx1as Dnaaf6 Dnah5 Dnajc6 Dnal1 Dock11 Dock3 Drg1 Dynlrb2 E130114P18Rik
Eef1b2 Efna1 Ei24 Eif4ebp2 Enpp2 Ep300 Epha1 Ermn Erv3 Esrrg Etv5 Exosc9 F930015N05Rik Fam53c Fasl Fbxo3 Fbxo9 Fkbp7 Fli1 Fmo6 Foxp1 Foxp2 Frmd8 Fsaf1 G6pc1
G6pc2 Gabra1 Gadl1 Gcat Gfi1b Gfra1 Glo1 Gm11529 Gm11944 Gm2423 Gm3230 Gm3716 Gm5089 Gm5176 Gm9899 Golph3l Gpm6a Gpr176 Gpr52 Grb2 Grik3 H2-DMa H2bc6 Hapstr2 Harbi1
Hbp1 Hepacam2 Hexim1 Hexim2 Hif1a Hivep2 Hnrnph3 Hoxa3 Hoxa6 Hoxb1 Hoxb3 Hsd17b8 Id2 Ift43 Igf1r Igf2bp3 Il1rapl1 Il21 Impdh2 Insc Ipcef1 Irf4 Irs4 Isl1 Isyna1
Itga3 Itgb7 Kcnb2 Kcnh4 Kcnip2 Kif20a Lcorl Lcp2 Lef1 Lgi1 Lhfpl1 Lhx8 Lnpep LOC434825 Lrig2 Lrrtm2 Maff Magea13 Marchf6 Mat1a Mcm7 Mcm9 Mdm2 Mid1 Mir106b
Mir1195 Mir122 Mir130c Mir134 Mir137 Mir153 Mir154 Mir17 Mir17hg Mir18 Mir1898 Mir1902 Mir1904 Mir1907 Mir1936 Mir1955 Mir1963 Mir1969 Mir19a Mir19b-1 Mir1b Mir207 Mir20a Mir2139 Mir21b
Mir25 Mir2861 Mir30b Mir30c-1 Mir343 Mir3470b Mir3475 Mir382 Mir3960 Mir3964 Mir3967 Mir453 Mir466n Mir467g Mir485 Mir496a Mir503hg Mir5046 Mir5098 Mir5113 Mir5114 Mir5116 Mir5123 Mir5126 Mir5129
Mir5135 Mir6239 Mir6355 Mir6362 Mir6365 Mir6379 Mir6388 Mir6408 Mir6411 Mir6414 Mir6419 Mir6538 Mir6541 Mir668 Mir681 Mir684-1 Mir687 Mir688 Mir705 Mir882 Mir92-1 Mir93 Mirg Mllt10 Mme
mmu-let-7a-2-3p mmu-let-7a-5p mmu-miR-100-3p mmu-miR-100-5p mmu-miR-106a-3p mmu-miR-106a-5p mmu-miR-106b-3p mmu-miR-106b-5p mmu-miR-107-3p mmu-miR-107-5p mmu-miR-122-3p mmu-miR-122-5p mmu-miR-1247-3p mmu-miR-1247-5p mmu-miR-1306-3p mmu-miR-1306-5p mmu-miR-132-3p mmu-miR-132-5p mmu-miR-133a-3p mmu-miR-133a-5p mmu-miR-134-3p mmu-miR-134-5p mmu-miR-135a-1-3p mmu-miR-135a-5p mmu-miR-137-3p
mmu-miR-137-5p mmu-miR-140-3p mmu-miR-140-5p mmu-miR-142-3p mmu-miR-142-5p mmu-miR-149-3p mmu-miR-149-5p mmu-miR-150-3p mmu-miR-150-5p mmu-miR-153-3p mmu-miR-153-5p mmu-miR-154-3p mmu-miR-154-5p mmu-miR-155-3p mmu-miR-155-5p mmu-miR-17-3p mmu-miR-17-5p mmu-miR-1839-3p mmu-miR-1839-5p mmu-miR-1843a-3p mmu-miR-1843a-5p mmu-miR-188-3p mmu-miR-188-5p mmu-miR-1897-3p mmu-miR-1897-5p
mmu-miR-18a-3p mmu-miR-18a-5p mmu-miR-18b-3p mmu-miR-18b-5p mmu-miR-190b-3p mmu-miR-190b-5p mmu-miR-193a-3p mmu-miR-193a-5p mmu-miR-1955-3p mmu-miR-1955-5p mmu-miR-1957b mmu-miR-196a-2-3p mmu-miR-196a-5p mmu-miR-19a-3p mmu-miR-19a-5p mmu-miR-19b-1-5p mmu-miR-19b-2-5p mmu-miR-19b-3p mmu-miR-1b-3p mmu-miR-1b-5p mmu-miR-201-3p mmu-miR-201-5p mmu-miR-204-3p mmu-miR-204-5p mmu-miR-208b-3p
mmu-miR-208b-5p mmu-miR-20a-3p mmu-miR-20a-5p mmu-miR-20b-3p mmu-miR-20b-5p mmu-miR-216a-3p mmu-miR-216a-5p mmu-miR-216b-3p mmu-miR-216b-5p mmu-miR-217-3p mmu-miR-217-5p mmu-miR-218-2-3p mmu-miR-218-5p mmu-miR-219-1-3p mmu-miR-219-2-3p mmu-miR-219-5p mmu-miR-21a-3p mmu-miR-21a-5p mmu-miR-224-3p mmu-miR-224-5p mmu-miR-23b-3p mmu-miR-23b-5p mmu-miR-24-1-5p mmu-miR-24-3p mmu-miR-25-3p
mmu-miR-25-5p mmu-miR-26b-3p mmu-miR-26b-5p mmu-miR-27b-3p mmu-miR-27b-5p mmu-miR-3058-3p mmu-miR-3058-5p mmu-miR-3063-3p mmu-miR-3063-5p mmu-miR-3064-3p mmu-miR-3064-5p mmu-miR-3067-3p mmu-miR-3067-5p mmu-miR-3074-1-3p mmu-miR-3074-5p mmu-miR-3075-3p mmu-miR-3075-5p mmu-miR-3088-3p mmu-miR-3088-5p mmu-miR-3093-3p mmu-miR-3093-5p mmu-miR-3094-3p mmu-miR-3094-5p mmu-miR-3098-3p mmu-miR-3098-5p
mmu-miR-30b-3p mmu-miR-30b-5p mmu-miR-30c-1-3p mmu-miR-30c-5p mmu-miR-322-3p mmu-miR-322-5p mmu-miR-331-3p mmu-miR-331-5p mmu-miR-344b-3p mmu-miR-344b-5p mmu-miR-344d-1-5p mmu-miR-344d-3p mmu-miR-344h-3p mmu-miR-344h-5p mmu-miR-345-3p mmu-miR-345-5p mmu-miR-3471 mmu-miR-34a-3p mmu-miR-34a-5p mmu-miR-34b-3p mmu-miR-34b-5p mmu-miR-34c-3p mmu-miR-34c-5p mmu-miR-351-3p mmu-miR-351-5p
mmu-miR-3544-3p mmu-miR-3544-5p mmu-miR-362-3p mmu-miR-362-5p mmu-miR-365-2-5p mmu-miR-365-3p mmu-miR-369-3p mmu-miR-369-5p mmu-miR-375-3p mmu-miR-375-5p mmu-miR-377-3p mmu-miR-377-5p mmu-miR-381-3p mmu-miR-381-5p mmu-miR-382-3p mmu-miR-382-5p mmu-miR-409-3p mmu-miR-409-5p mmu-miR-410-3p mmu-miR-410-5p mmu-miR-412-3p mmu-miR-412-5p mmu-miR-450a-1-3p mmu-miR-450a-2-3p mmu-miR-450a-5p
mmu-miR-450b-3p mmu-miR-450b-5p mmu-miR-452-3p mmu-miR-452-5p mmu-miR-465a-3p mmu-miR-465a-5p mmu-miR-465b-3p mmu-miR-465b-5p mmu-miR-465c-3p mmu-miR-465c-5p mmu-miR-485-3p mmu-miR-485-5p mmu-miR-486-3p mmu-miR-486-5p mmu-miR-487b-3p mmu-miR-487b-5p mmu-miR-496a-3p mmu-miR-496a-5p mmu-miR-503-3p mmu-miR-503-5p mmu-miR-504-3p mmu-miR-504-5p mmu-miR-5107-3p mmu-miR-5107-5p mmu-miR-511-3p
mmu-miR-511-5p mmu-miR-5115 mmu-miR-5129-3p mmu-miR-5129-5p mmu-miR-532-3p mmu-miR-532-5p mmu-miR-539-3p mmu-miR-539-5p mmu-miR-541-3p mmu-miR-541-5p mmu-miR-542-3p mmu-miR-542-5p mmu-miR-544-3p mmu-miR-544-5p mmu-miR-547-3p mmu-miR-547-5p mmu-miR-5619-3p mmu-miR-5619-5p mmu-miR-6243 mmu-miR-6392-3p mmu-miR-6392-5p mmu-miR-6537-3p mmu-miR-6537-5p mmu-miR-668-3p mmu-miR-668-5p
mmu-miR-671-3p mmu-miR-671-5p mmu-miR-673-3p mmu-miR-673-5p mmu-miR-683 mmu-miR-684 mmu-miR-744-3p mmu-miR-744-5p mmu-miR-7a-2-3p mmu-miR-7a-5p mmu-miR-877-3p mmu-miR-877-5p mmu-miR-9-3p mmu-miR-9-5p mmu-miR-92a-1-5p mmu-miR-92a-2-5p mmu-miR-92a-3p mmu-miR-93-3p mmu-miR-93-5p Moxd2 Mrtfb Msl2 Myf5 N4bp2 Nacc2
Natd1 Ndel1 Nefm Neo1 Neu2 Nfatc1 Nfix Nkx2-1 Nog Nrg1 Nsmce4a Omd Onecut2 Or4d11 Or52b1 Or52b2 Or52b4 Or5g27 Or5g29 Or5m10 Or5m11b Or5m5 Orc2 Otulinl Otx2
Pappa Pck1 Pck2 Pcnx1 Pde3b Pdzk1 Peli2 Pet100 Pfdn6 Phaf1 Phf12 Phf21a Phlda1 Phlpp1 Phtf1 Pigb Pitx2 Plau Pou4f3 Prdm1 Prox1 Prss23 Psd3 Ptprf Pum2
Pura Rapgef3 Rbl2 Rbp2 Rexo1 Rfx3 Rictor Rims2 Rnf139 Rpgr Rps26 Rraga Rtl9 Runx1t1 Runx2 Scai Scn3a Sco2 Serinc5 Sesn1 Sestd1 Sf3a3 Sfr1 Sh3bgrl Shox2
Siah1a Skap1 Skor1 Slamf9 Slc14a2 Slc18a1 Slc24a2 Slc25a21 Slc30a8 Slc38a3 Slc39a10 Slc39a7 Slitrk2 Slitrk6 Smad7 Smarca2 Smc3 Smim15 Smr3a Snora41 Sod3 Sowahd Sox2 Spag16 Spin1
Sqstm1 Srgap2 Srpra Srsf11 St18 Stx16 Syt10 Szt2 Taf2 Tas2r138 Tbc1d17 Tbc1d8 Tbcb Tbl1x Tbx4 Tcf15 Tcp11l2 Tfap4 Tgfbrap1 Tgif1 Tgm4 Thra Timp1 Tmcc3 Tmem218
Tmem243 Tmem47 Tnfaip8l3 Tnk2 Tnk2os Toporsl Tor1aip1 Tor1aip2 Tox4 Trappc13 Trim8 Trmt13 Tspan4 Tspyl4 Tti1 Ttll3 Tymp Ubald1 Ubc Unc5a Utp25 Vamp5 Vcan Vcpkmt Vezt
Vps39 Wdfy1 Wwtr1 Yme1l1 Ypel5 Ywhab Ywhae Ywhag Ywhah Ywhaq Ywhaz Zbtb43 Zc2hc1c Zdhhc17 Zfp277 Zfp366 Zfp385b Zfp395 Zfp516 Zmat4 Zwilch

Regulator: Foxo3 (forkhead box O3)
